GOBP_SIGNAL_TRANSDUCTION_BY_P53_CLASS_MEDIATOR
Mus musculus, MSigDB 2026.2.Mm, GO biological process

signal transduction by p53 class mediator

Exact source: GO:0072331

Members (176):
Cd44 Knl1 Jmy Pou4f1 Kdm8 Bdkrb2 Atr Bcl2l12 Hipk4 Pdk2 Ep300 Rpl37 E2f1 Pmaip1 Hexim1 Ubb Rpl26 Usp15 Prap1 Rpl5 Bok Usp28 Ell3 Ankrd1 Psmd10
Rps7 Chd5 Zfp385a Prkn Npm1 Trp63 Pidd1 Ppef1 Spred1 Hapstr1 Msx1 Tmem109 Casp6 Cd74 Mlxipl Tifab Acer2 Hipk1 Aen Ankrd2 Slc39a13 Bbc3 Mlf1 Hic1 Fhit
Ifi204 Brca2 Trp53bp2 Msh2 Sox4 Sh3glb1 Mdm2 Topors Pttg1ip Batf Eef1e1 Ing4 Ifi207 Cables2 Mdm4 Znhit1 Rad54b Dyrk3 Foxo3 Shisa5 Ddit4 Rffl Snai2 Cdk5rap3 Nupr1
Prmt6 Mif Dvl2 Atrx Cradd Zfp385b Csprs Nop53 Ppp2r5c Phlda3 Ndufs6 Ddx5 Ppp1r13b Pml Steap3 Rrm2b Senp2 Marchf7 Casp2 Bop1 Pak1ip1 Sirt1 Cdkn1a Tfap4 Twist1
Cep63 Rpl11 Sesn2 Pou4f2 Rnf34 Muc1 Ndrg1 Nop2 E2f7 Spred2 Cops3 Rrs1 Trim24 Atm Stk11 Ercc2 Hnrnpk Trp73 Pycard Cdip1 Pdcd5 Ppp1r15a Hipk2 E2f2 Ufl1
Perp Eda2r Rbx1 Bcl3 Paxip1 Mybbp1a Armc10 Dyrk2 Fam193a Bax Fbxo31 Morn3 Foxm1 Taf3 Rps15 Kmt5a Bag6 Rpl23 Myo6 Trp53 Trp53bp1 Cdkn2a Rbm38 Yju2 Slc39a7
Rps20 Aars1 Kdm1a Usp10 Smyd2 Rps27l Rps6ka6 Smarca4 Dyrk1a Rrp8 Myc Kat5 Snw1 Snai1 Ppm1d Wwox Chek2 Atad5 Zmpste24 Pcbp4 Sp100 Hint1 Rrn3 Triap1 Pla2r1
Rpf2
